Organism: Homo sapiens
Source: miEAA, NPInter mature

microRNAs (227):
hsa-miR-662, hsa-miR-320b, hsa-miR-519e-3p, hsa-miR-4325, hsa-miR-497-3p, hsa-miR-944, hsa-miR-365a-3p, hsa-miR-1295a, hsa-miR-579-3p, hsa-miR-520h, hsa-miR-136-3p, hsa-miR-3132, hsa-miR-34c-3p, hsa-miR-195-3p, hsa-miR-646, hsa-miR-3119, hsa-miR-2053, hsa-miR-637, hsa-miR-628-3p, hsa-miR-548w, hsa-miR-502-3p, hsa-miR-105-3p, hsa-miR-885-3p, hsa-miR-876-3p, hsa-miR-151a-3p,
hsa-miR-2278, hsa-miR-181a-3p, hsa-miR-1976, hsa-miR-367-3p, hsa-miR-767-3p, hsa-miR-615-3p, hsa-miR-29a-3p, hsa-miR-3153, hsa-miR-548g-3p, hsa-miR-4263, hsa-miR-15a-3p, hsa-miR-1275, hsa-miR-4284, hsa-miR-3185, hsa-miR-548t-5p, hsa-miR-4735-3p, hsa-miR-652-3p, hsa-miR-329-3p, hsa-miR-548j-5p, hsa-miR-125a-3p, hsa-miR-1252-5p, hsa-miR-1266-5p, hsa-miR-34a-3p, hsa-miR-103b, hsa-miR-199a-3p,
hsa-miR-493-3p, hsa-miR-302c-3p, hsa-miR-4307, hsa-miR-1184, hsa-miR-378a-3p, hsa-miR-548a-5p, hsa-miR-1265, hsa-miR-9-3p, hsa-miR-181c-3p, hsa-miR-4271, hsa-miR-3190-5p, hsa-miR-1262, hsa-miR-130a-3p, hsa-miR-548n, hsa-miR-4267, hsa-miR-656-3p, hsa-miR-3180-3p, hsa-miR-3145-3p, hsa-miR-520g-3p, hsa-miR-3129-5p, hsa-miR-16-1-3p, hsa-miR-138-2-3p, hsa-miR-214-5p, hsa-miR-449b-3p, hsa-miR-1237-3p,
hsa-miR-1197, hsa-miR-155-3p, hsa-miR-659-3p, hsa-miR-130b-3p, hsa-miR-3136-5p, hsa-miR-218-1-3p, hsa-miR-3176, hsa-miR-1257, hsa-miR-3137, hsa-miR-513b-5p, hsa-miR-1238-3p, hsa-miR-15b-3p, hsa-miR-1258, hsa-miR-452-3p, hsa-miR-4269, hsa-miR-548l, hsa-miR-569, hsa-miR-616-3p, hsa-miR-10b-3p, hsa-miR-544a, hsa-miR-4280, hsa-miR-508-3p, hsa-miR-1285-3p, hsa-miR-18a-3p, hsa-miR-3065-3p,
hsa-miR-505-3p, hsa-miR-877-3p, hsa-miR-599, hsa-miR-148a-3p, hsa-miR-422a, hsa-miR-512-3p, hsa-miR-548d-3p, hsa-miR-3140-3p, hsa-miR-639, hsa-miR-93-3p, hsa-miR-18b-3p, hsa-miR-4275, hsa-miR-632, hsa-miR-96-5p, hsa-miR-370-3p, hsa-miR-1229-3p, hsa-miR-634, hsa-miR-125b-2-3p, hsa-miR-559, hsa-miR-643, hsa-miR-29b-2-5p, hsa-miR-4289, hsa-miR-331-3p, hsa-miR-149-3p, hsa-miR-510-5p,
hsa-miR-378b, hsa-miR-663b, hsa-miR-376b-3p, hsa-miR-548h-5p, hsa-miR-1538, hsa-miR-219a-2-3p, hsa-miR-205-3p, hsa-miR-92a-2-5p, hsa-miR-1178-3p, hsa-miR-378c, hsa-miR-26b-3p, hsa-miR-485-3p, hsa-miR-6893-3p, hsa-miR-412-3p, hsa-miR-196b-3p, hsa-miR-324-3p, hsa-miR-515-3p, hsa-miR-532-3p, hsa-miR-590-3p, hsa-miR-16-2-3p, hsa-miR-875-3p, hsa-miR-933, hsa-miR-1278, hsa-miR-208a-3p, hsa-miR-338-3p,
hsa-miR-598-3p, hsa-miR-199b-3p, hsa-miR-455-3p, hsa-miR-1281, hsa-miR-591, hsa-miR-2113, hsa-miR-4282, hsa-miR-299-3p, hsa-miR-760, hsa-miR-1299, hsa-miR-449c-3p, hsa-miR-154-3p, hsa-miR-424-3p, hsa-miR-3171, hsa-miR-199a-5p, hsa-miR-550a-3p, hsa-miR-1207-3p, hsa-miR-4279, hsa-miR-1205, hsa-miR-541-3p, hsa-miR-1204, hsa-miR-146a-3p, hsa-miR-3173-3p, hsa-miR-188-3p, hsa-miR-1248,
hsa-miR-1183, hsa-miR-1282, hsa-miR-574-3p, hsa-miR-576-3p, hsa-miR-636, hsa-miR-619-3p, hsa-miR-4260, hsa-miR-3202, hsa-miR-203a-3p, hsa-miR-660-5p, hsa-miR-520f-3p, hsa-miR-199b-5p, hsa-miR-1290, hsa-miR-596, hsa-miR-2114-3p, hsa-miR-483-3p, hsa-miR-521, hsa-miR-208b-3p, hsa-miR-1264, hsa-miR-548b-3p, hsa-miR-548c-3p, hsa-miR-3130-3p, hsa-miR-4273, hsa-miR-650, hsa-miR-625-3p,
hsa-miR-1301-3p, hsa-miR-4278, hsa-miR-20b-3p, hsa-miR-362-5p, hsa-miR-205-5p, hsa-miR-323b-3p, hsa-miR-612, hsa-miR-664a-3p, hsa-miR-449a, hsa-miR-23b-3p, hsa-miR-588, hsa-miR-2052, hsa-miR-200c-3p, hsa-miR-23a-3p, hsa-miR-630, hsa-miR-3143, hsa-miR-34b-3p, hsa-miR-142-3p, hsa-miR-1827, hsa-miR-548i, hsa-miR-3188, hsa-miR-342-3p, hsa-miR-766-3p, hsa-miR-582-3p, hsa-miR-127-5p,
hsa-miR-376a-3p, hsa-miR-335-3p

microRNA set: GNAS
